Disease: Schmid metaphyseal chondrodysplasia
Species: Danio rerio
Database: Alliance of Genome Resources disease annotations
Description: A metaphyseal dysplasia that results in dwarfism and bowed legs.
Identifier: DOID:0080021
Synonyms: COL10A1-RELATED CONDITION; COL10A1-RELATED DISORDERS; dwarfism, Schmid metaphyseal chondrodysplasia; Japanese type spondylometaphyseal dysplasia; MCDS; METAPHYSEAL CHONDRODYSPLASIA, SCHMID TYPE
Parent terms: is a metaphyseal dysplasia; is a Metaphyseal Chondrodysplasia
Evidence codes: IEA electronic annotation

Associated genes (2):
- col10a1a (collagen, type X, alpha 1a): implicated via orthology, IEA based on COL10A1 (Hsa), Col10a1 (Mmu)
- col10a1b (collagen, type X, alpha 1b): implicated via orthology, IEA based on COL10A1 (Hsa)
